microRNA set: heart valve development
Species: Homo sapiens
Database: miEAA, miRPathDB GO Biological process mature

microRNAs (47):
- hsa-miR-422a
- hsa-miR-452-5p
- hsa-miR-135b-5p
- hsa-miR-200b-3p
- hsa-miR-4693-5p
- hsa-miR-106a-5p
- hsa-miR-543
- hsa-miR-4470
- hsa-miR-29b-3p
- hsa-miR-34a-5p
- hsa-miR-140-5p
- hsa-miR-135a-5p
- hsa-miR-200c-3p
- hsa-miR-183-5p
- hsa-miR-191-5p
- hsa-miR-21-5p
- hsa-miR-101-3p
- hsa-miR-125a-5p
- hsa-miR-144-3p
- hsa-miR-223-3p
- hsa-miR-204-5p
- hsa-miR-30c-5p
- hsa-miR-590-5p
- hsa-miR-34c-5p
- hsa-miR-138-5p
- hsa-miR-449a
- hsa-miR-214-3p
- hsa-miR-339-3p
- hsa-miR-211-5p
- hsa-miR-410-3p
- hsa-miR-130a-3p
- hsa-miR-145-5p
- hsa-miR-342-5p
- hsa-miR-30b-5p
- hsa-miR-199a-5p
- hsa-miR-574-3p
- hsa-miR-29a-3p
- hsa-miR-32-5p
- hsa-miR-9-5p
- hsa-miR-630
- hsa-miR-144-5p
- hsa-miR-519e-5p
- hsa-miR-26a-5p
- hsa-miR-146a-5p
- hsa-miR-515-5p
- hsa-miR-203a-3p
- hsa-miR-206
